# cullin-RING ubiquitin ligase complex (GO:0031461)

Organism: Drosophila melanogaster
Source: FlyEnrichr library GO Cellular Component 2018
Set type: genes annotated to a Gene Ontology cellular component

Genes (92):
- ago (archipelago)
- APC10 (Anaphase Promoting Complex subunit 10)
- APC4 (Anaphase Promoting Complex subunit 4)
- APC7 (Anaphase Promoting Complex subunit 7)
- bard (bard)
- BTBD9 (BTB (POZ) domain containing 9)
- Cdc23 (Cell division cycle 23)
- Cdc27 (Cell division cycle 27)
- CG10516 (uncharacterized protein)
- CG11044 (uncharacterized protein)
- CG11658 (uncharacterized protein)
- CG12084 (uncharacterized protein)
- CG12402 (uncharacterized protein)
- CG12520 (uncharacterized protein)
- CG13085 (uncharacterized protein)
- CG13088 (uncharacterized protein)
- CG13766 (uncharacterized protein)
- CG14891 (uncharacterized protein)
- CG14937 (uncharacterized protein)
- CG15056 (uncharacterized protein)
- CG15412 (uncharacterized protein)
- CG2247 (uncharacterized protein)
- CG30466 (uncharacterized protein)
- CG30496 (uncharacterized protein)
- CG31633 (uncharacterized protein)
- CG32085 (uncharacterized protein)
- CG32221 (uncharacterized protein)
- CG34025 (uncharacterized protein)
- CG4911 (uncharacterized protein)
- CG5003 (uncharacterized protein)
- CG5961 (uncharacterized protein)
- CG6325 (uncharacterized protein)
- CG7148 (uncharacterized protein)
- CG7707 (uncharacterized protein)
- CG8272 (uncharacterized protein)
- CG9003 (uncharacterized protein)
- CG9316 (uncharacterized protein)
- CG9945 (uncharacterized protein)
- Cks30A (Cyclin-dependent kinase subunit 30A)
- Cks85A (Cyclin-dependent kinase subunit 85A)
- Cul1 (Cullin 1)
- Cul2 (Cullin 2)
- Cul3 (Cullin 3)
- Cul4 (Cullin 4)
- Cul5 (Cullin 5)
- Cul6 (Cullin 6)
- DCAF12 (DDB1 and CUL4 associated factor 12)
- dmpd (dampened)
- Dora (Dorado)
- EloC (Elongin C)
- Fbl6 (F-box and leucine-rich repeat protein 6)
- Fbw5 (F-box and WD repeat domain containing 5)
- Fbxl4 (F box and leucine-rich-repeat gene 4)
- Fbxl7 (F-box and leucine-rich repeat protein 7)
- FBXO11 (F-box protein 11)
- Fbxo42 (F-box protein 42)
- FipoQ (F-box involved in polyQ pathogenesis)
- fsd (fates-shifted)
- Fsn (F-box synaptic protein)
- fzr (fizzy-related)
- fzy (fizzy)
- gcl (germ cell-less)
- gus (gustavus)
- ida (imaginal discs arrested)
- jet (jetlag)
- Kdm2 (Lysine demethylase 2)
- klhl10 (kelch like family member 10)
- KLHL18 (Kelch like family member 18)
- lmgA (lemming A)
- mahj (mahjong)
- morgue (modifier of rpr and grim, ubiquitously expressed)
- mr (morula)
- ntc (nutcracker)
- pall (pallbearer)
- pic (piccolo)
- Ppa (Partner of paired)
- Rca1 (Regulator of cyclin A1)
- Roc1a (Regulator of cullins 1a)
- Roc1b (Regulator of cullins 1b)
- Roc2 (Regulator of cullins 2)
- shtd (shattered)
- Skp2 (S-phase kinase-associated protein 2)
- SkpA (SKP1-related A)
- SkpB (SKP1-related B)
- SkpC (SKP1-related C)
- SkpD (SKP1-related D)
- SkpE (SKP1-related E)
- SkpF (SKP1-related F)
- slim (scruin like at the midline)
- slmb (supernumerary limbs)
- SP555 (SP555)
- Tango4 (Transport and Golgi organization 4)
